ZNF385D (zinc finger protein 385D)
Homo sapiens, ChEA3, ARCHS4 co-expression library

Content: the 300 genes whose expression follows the factor's most closely across public RNA-seq samples

Co-expressed genes (300):
WHAMMP2, BEND2, TRAPPC3L, LANCL3, DNM3, TTC7B, MAP3K7CL, SH3BGRL2, FAM228B, RGS18, WHAMMP3, CXCR2P1, MFAP3L, ERC2, DDX11L9, LSAMP, PRKAR2B, NEGR1, CCDC175, FGF13, CAMTA1, GP6, TREML1, ZNF471, CAVIN2,
TUBA8, FBXO15, CABP5, BTBD8, PLA2G12A, DDX11L10, GUCY1B1, GNB5, PVALB, PIP4P2, SYT14, MMD, MLH3, TUBB1, ACRBP, RGS6, GABBR2, PPBPP2, ENKUR, ATP8A2, LY6G6F, XKR4, PBX1, KCNV1, CYP46A1,
CLEC1B, GP9, PTCRA, INTU, SCN2A, ABCA9, FGF12, GFI1B, RAB3C, CMTM5, ANK2, SMIM5, UNC80, MCF2L2, KCNB1, NAT8B, HTN1, TMEM40, FRMD3, RUFY1, ELOVL7, AQP10, SBSPON, GABRG2, KIF28P,
SCGB1C2, PCP2, SHISA9, GP1BA, CCDC122, NT5C3A, NRXN3, CADM2, MARCHF2, DDX11L2, TPH2, GRAP2, CFAP69, SV2C, FAXDC2, LIMS1, ALOX12, CFAP161, PPBP, SLC24A2, PF4V1, CELF4, PAK3, RNF11, GPR137C,
TMEM91, GNAO1, KCNIP4, DAPP1, SLC1A6, MYT1L, GSTA6P, ELMOD1, DDX11L1, FRRS1L, PTP4A2P2, RIMS2, UTS2, TEX9, MAGI2, FRK, LIMS3, PGM2L1, KCTD8, NT5M, TRAPPC2, DPYSL2, SPTLC3, ITPR1, SELP,
CCDC92, ARHGEF9, MAP2, GRIA4, SCGB1C1, PTGS1, GADL1, PF4, NELL1, HNRNPA1P54, CCDC169, GRM1, DPP6, ZNF542P, CCDC144A, YWHAH, GP1BB, GNG3, METTL21EP, GABRA1, SLITRK4, U2AF2, MGAT4C, RPAP2, ADAMTSL3,
SEC14L5, GABARAPL2, CALB1, NXNL2, EFCAB3, DMAC2L, MAP1B, CACNA1A, F2RL3, MIR1199, SNAP91, CPNE5, LGALSL, PTPRR, SPX, ELAVL2, GNG13, SLC22A25, GRID2, ACTR3B, TRMT9B, HCN1, ALDOC, KIF2A, SRD5A1,
TMEM212, PCDHA4, DGKB, H2AC6, RGS10, TRPC3, RTN1, WTIP, PCP4, ZNF37A, ADAM32, DAAM1, GPM6A, MCUR1, FGF14, GGTA1P, ASB3, CSRNP3, SGIP1, ANKRD20A3P, CA8, CACNB4, ZBTB8B, GANAB, ITGA2B,
PGRMC1, ATL1, MYLK3, LRRC49, ANKS1B, GLYATL1P1, EFCAB6, OST4, NALCN, AKR1B15, GALR1, MAX, APBA1, ESAM, CCDC125, GNG11, AP4S1, PCLO, AKAP6, REPS2, FAM221A, KALRN, UNC13C, RUFY3, KIAA1328,
NCAM1, ASPA, KCNAB1, PNMA2, CNKSR2, KIAA0408, UTS2B, DYTN, MOGS, TRIM58, TIGD1, LGALS12, ACSL6, RILPL1, SLC24A3, NDUFA5, SNN, PPIAL4G, SCN3A, PTGIR, PCDHB1, ZSCAN30, APH1A, RNFT2, RPL23AP7,
OLA1P3, KIR3DX1, POTEC, NAP1L2, ODF2L, EIF4G1, CCDC90B, CA5A, HNRNPL, ZDHHC15, FAXC, PPP2R2B, GRIN2B, IGFL4, SLC7A14, MED12L, CCDC144BP, WDPCP, RAB27B, REEP1, DDX11L16, ISY1-RAB43, RPL29, CAPS2, PCYT1B,
RSU1, FRMPD4, CCDC30, PLPPR4, TMOD2, RIMS1, ZNF483, FAM135B, ZNF670-ZNF695, MAPRE2, SPATA6L, NDRG4, LRRC59, NTRK3, RPL12, ITGB3, CLVS2, TCAF2, BEND6, GCN1, F13A1, SLFN14, RRM2P3, HNRNPUL1, RAB35
